# Zfp160

Organism: Mus musculus
Source: miEAA, miRTarBase mature

microRNAs (2):
mmu-miR-297a-5p mmu-miR-34b-5p
